# histone H3 methyltransferase activity

Organism: Rattus norvegicus
Source: Gene Ontology annotations
Aspect: molecular function
Evidence codes: IBA biological aspect of ancestor; IEA electronic annotation; ISO sequence orthology

Catalysis of the reaction: S-adenosyl-L-methionine + a histone H3 = S-adenosyl-L-homocysteine + a methylated histone H3. Histone methylation generally occurs on either an arginine or a lysine residue.

Genes annotated directly (8):
- Ash1l (ASH1 like histone lysine methyltransferase): enables, IEA
- Dot1l (DOT1 like histone lysine methyltransferase): enables, IEA
- Kdm6b (lysine demethylase 6B): enables, IEA; ISO
- Prmt2 (protein arginine methyltransferase 2): enables, ISO
- Prmt6 (protein arginine methyltransferase 6): enables, ISO
- Setd7 (SET domain containing 7, histone lysine methyltransferase): enables, IBA; ISO
- Setmar (SET and mariner transposase domain methyltransferase): enables, IEA
- Suv39h2 (SUV39H2 histone lysine methyltransferase): enables, ISO

Shown not to apply (2):
- Kmt2e (lysine methyltransferase 2E): enables, ISO
- Setd5 (SET domain containing 5)

Further genes annotated to more specific terms (37):
Kmt2a, Prdm8, LOC120093070, ENSRNOG00000063631, Mettl23, Ehmt2, Smyd1, Ezh1, Setd3, Ehmt1, Prdm16, Jarid2, Setd5, Setdb2, Setd1a, Suv39h1, LOC120093163, Setd1b, Kmt2d, Prdm2, Wdr5, Nsd1, Carm1, Prdm9, Kmt2c,
Nsd3, Smyd3, Kmt2b, Setdb1, Smyd2, Nsd2, Ezh2, Smyd5, Mecom, Setbp1, Setd2, Setd4

Identifier: GO:0140938
Synonyms: histone H3 methylase activity
Parent terms: is a histone methyltransferase activity
Child terms with annotated genes: histone H3K79 methyltransferase activity (1); histone H3R17 methyltransferase activity (2); histone H3K4 methyltransferase activity (18); histone H3K9 methyltransferase activity (16); histone H3K36 methyltransferase activity (12); histone H3K27 methyltransferase activity (6); histone H3R2 methyltransferase activity (2); histone H3K56 methyltransferase activity (1); histone H3R26 methyltransferase activity (1)
